Gene set: cdk10
Organism: Homo sapiens
Source: Harmonizome dataset GeneRIF Biological Term Annotations
Set type: biological term
Association: gene-biological term associations from literature-supported statements describing functions of genes
Measurement: association by literature curation
cyclin-dependent kinase 10. The protein encoded by this gene belongs to the CDK subfamily of the Ser/Thr protein kinase family. The CDK subfamily members are highly similar to the gene products of S. cerevisiae cdc28, and S. pombe cdc2, and are known to be essential for cell cycle progression. This kinase has been shown to play a role in cellular proliferation and its function is limited to cell cycle G2-M phase. Multiple transcript variants encoding different isoforms have been found for this gene. [provided by RefSeq, May 2009] (NCBI Entrez Gene Database, 8558)

Genes (2):
- CDK10 (cyclin dependent kinase 10)
- PIN1 (peptidylprolyl cis/trans isomerase, NIMA-interacting 1)
